Organism: Homo sapiens
Source: miEAA, NPInter mature

microRNAs (4):
hsa-miR-199a-5p hsa-miR-199b-5p hsa-miR-223-3p hsa-miR-3129-5p

microRNA set: ORMDL2
